Gene list: WNT5A
Species: Homo sapiens
Database: Harmonizome dataset Guide to Pharmacology Protein Ligands of Receptors
Description: wingless-type MMTV integration site family, member 5A. The WNT gene family consists of structurally related genes which encode secreted signaling proteins. These proteins have been implicated in oncogenesis and in several developmental processes, including regulation of cell fate and patterning during embryogenesis. This gene encodes a member of the WNT family that signals through both the canonical and non-canonical WNT pathways. This protein is a ligand for the seven transmembrane receptor frizzled-5 and the tyrosine kinase orphan receptor 2. This protein plays an essential role in regulating developmental pathways during embryogenesis. This protein may also play a role in oncogenesis. Mutations in this gene are the cause of autosomal dominant Robinow syndrome. Alternate splicing results in multiple transcript variants. [provided by RefSeq, Jan 2012] (NCBI Entrez Gene Database, 7474)
Link: http://www.guidetopharmacology.org/GRAC/LigandDisplayForward?ligandId=7474
Set type: ligand (protein)
Association: receptor-ligand (protein) associations by expert curation
Measurement: association by literature curation

Genes (1):
- FZD6 (frizzled class receptor 6)
